Organism: Xenopus laevis
Source: Gene Ontology annotations
Aspect: biological process
Evidence codes: ISS sequence or structural similarity

Genes annotated directly (1):
- ctbp2l.S (C-terminal binding protein 2 like S homeolog): acts upstream of or within, ISS

GO term: white fat cell differentiation
The process in which a relatively unspecialized cell acquires specialized features of a white adipocyte, an animal connective tissue cell involved in energy storage. White adipocytes have cytoplasmic lipids arranged in a unique vacuole.
Identifier: GO:0050872
Synonyms: white adipocyte cell differentiation; white adipocyte differentiation
Parent terms: is a fat cell differentiation
